GO term: histone H3 reader activity
Species: Xenopus tropicalis
Database: Gene Ontology annotations
Description: A histone reader that specifically binds either to an unmodified histone H3 or a form modified by a post-translational modification on a specific residue. The most common PTMs on histones are methylation, acetylation and phosphorylation.
Identifier: GO:0140006
Parent terms: is a histone reader activity
Child terms with annotated genes: histone H3K27me3 reader activity (2); histone H3K9me2/3 reader activity (4); histone H3K4me3 reader activity (4); histone H3K36me3 reader activity (1); histone H3K14ub reader activity (1)
Aspect: molecular function
Evidence codes: IEA electronic annotation; ISS sequence or structural similarity

Genes annotated directly (3):
- fmr1 (fragile X messenger ribonucleoprotein 1): enables, ISS
- zmynd11 (zinc finger MYND-type containing 11): enables, IEA
- zmynd8 (zinc finger, MYND-type containing 8): enables, IEA

Further genes annotated to more specific terms (11):
- ankfy1 (ankyrin repeat and FYVE domain containing 1)
- cdyl (chromodomain Y like)
- LOC100490513
- LOC101730243
- LOC105945150 (MORC family CW-type zinc finger protein 3)
- lrwd1 (leucine-rich repeats and WD repeat domain containing 1)
- morc3 (MORC family CW-type zinc finger 3)
- mphosph8 (M-phase phosphoprotein 8)
- phf19 (PHD finger protein 19)
- suv39h2 (suppressor of variegation 3-9 homolog 2)
- syngr2 (synaptogyrin 2)
